Organism: Saccharomyces cerevisiae S288C
Source: Alliance of Genome Resources disease annotations
Evidence codes: IEA electronic annotation

Associated genes (1):
- CDC9 (DNA ligase (ATP) CDC9): implicated via orthology, IEA based on LIG1 (Hsa)

Disease: immunodeficiency 96
A primary immunodeficiency disease that is characterized by onset of recurrent, usually viral, respiratory infections in infancy or early childhood and that has material basis in homozygous or compound heterozygous mutation in the LIG1 gene on chromosome 19q13.
Identifier: DOID:0061066
Synonyms: IMD96
Parent terms: is a autosomal recessive disease; is a primary immunodeficiency disease
